Set: transcription by RNA polymerase II
Species: Homo sapiens
Database: Harmonizome dataset GO Biological Process Annotations 2025
Link: http://amigo.geneontology.org/amigo/term/GO:0006366
Set type: biological process
Association: gene-biological process associations from curated gene annotations
Measurement: association by literature curation

Genes (201):
ABT1, ADRM1, ANXA2, ARRB2, ATF4, C5AR1, CBFB, CCDC124, CCNH, CCNK, CCNT1, CCNT2, CDC73, CDK12, CDK7, CDK9, CEBPD, COPS2, CREB1, CTDP1, CTR9, DDX56, DEAF1, DEK, DMAP1,
DRAP1, DTX1, E2F2, E2F3, EAF1, ELL, ELL2, ELL3, ELOA, ELOA2, ELOB, ELOC, ELOF1, ELP2, ELP4, ERCC2, ERCC3, ERCC6, ETS1, ETV1, ETV7, FAM170A, FOXE3, GCM1, GCM2,
GLIS3, GMEB2, GTF2A1, GTF2A2, GTF2B, GTF2E1, GTF2E2, GTF2F1, GTF2F2, GTF2H1, GTF2H2, GTF2H3, GTF2H4, GTF2H5, HLTF, HSF2BP, ICE1, ICE2, IRF9, KLF13, LEO1, LHX1, MAF, MAZ, MBD1,
MBD4, MED16, MED17, MED20, MED23, MED26, MED27, MED4, MED7, MNAT1, MNT, NCBP1, NCBP2, NCBP3, NCOA1, NCOA2, NFAT5, NFE2L3, NFIX, NFKB1, NFX1, NFYA, NKX2-8, NKX3-2, NOCT,
NR1H2, NR1H3, PAAF1, PAF1, PARP1, PAX1, PAX5, PBRM1, PCF11, PCID2, PIR, PKNOX1, PMF1-BGLAP, POLR2A, POLR2B, POLR2C, POLR2D, POLR2E, POLR2F, POLR2G, POLR2H, POLR2I, POLR2J, POLR2J2, POLR2J3,
POLR2K, POLR2L, PPARG, PPARGC1A, RARA, RBMX, RPRD1A, RPRD1B, RREB1, RTF1, RXRA, RXRB, S100A10, SCAF8, SETD2, SETX, SKIC8, SMIM44, SNAPC1, SNAPC2, SNAPC3, SNAPC4, SNAPC5, SOX5, SSU72,
SSU72L1, SSU72L2, SSU72L3, SSU72L4, SSU72L5, SSU72L6, STON1-GTF2A1L, SUB1, SUPT16H, SUPT4H1, SUPT5H, SUPT6H, TAF1, TAF10, TAF11, TAF12, TAF13, TAF1A, TAF1C, TAF2, TAF3, TAF4, TAF4B, TAF5, TAF5L,
TAF6, TAF7, TAF8, TAF9, TBP, TBPL1, TCEA1, TCFL5, TFCP2, TFDP1, THRA, THRB, TRIM24, TRIP11, TRIP13, TSC22D1, TTF2, VDR, XBP1, XRN2, YBX2, ZBTB1, ZBTB7B, ZC3H8, ZNF141,
ZNF345
